microRNA set: C3orf14
Species: Homo sapiens
Database: miEAA, NPInter precursor

microRNAs (2):
hsa-mir-6838, hsa-mir-107
